Disease: neonatal abstinence syndrome
Species: Homo sapiens
Database: Alliance of Genome Resources disease annotations
Description: A withdrawal disorder that is characterized by a group of problems that occur in a newborn who was exposed to addictive illegal or prescription drugs while in the mother's womb or postnatally following the discontinuance of drug treatment.
Identifier: DOID:9828
Synonyms: drug withdrawal syndrome in newborn; Neonatal Abstinence Syndromes; Neonatal Passive Addiction; Neonatal Passive Addictions; Neonatal Substance Withdrawal; Neonatal Substance Withdrawals
Parent terms: is a withdrawal disorder; is a syndrome; is a substance-related disorder; is a Infant, Newborn, Diseases
Evidence codes: IAGP association of genotype and phenotype

Associated genes (5):
- COMT (catechol-O-methyltransferase): implicated, IAGP PMID:26233486; IAGP PMID:27983768; IAGP PMID:23632726
- OPRK1 (opioid receptor kappa 1): implicated, IAGP PMID:26233486
- CYP2B6 (cytochrome P450 family 2 subfamily B member 6): implicated, IAGP PMID:28320034
- OPRM1 (opioid receptor mu 1): implicated, IAGP PMID:26233486; IAGP PMID:23632726
- PNOC (prepronociceptin): implicated, IAGP PMID:26233486
